# ZNF225

Organism: Homo sapiens
Source: miEAA, miRTarBase mature

microRNAs (15):
hsa-miR-1470, hsa-miR-4786-3p, hsa-miR-4667-3p, hsa-miR-3671, hsa-miR-335-3p, hsa-miR-4469, hsa-miR-607, hsa-miR-4635, hsa-miR-6778-3p, hsa-miR-1305, hsa-miR-105-5p, hsa-miR-127-5p, hsa-miR-7853-5p, hsa-miR-7843-3p, hsa-miR-7109-3p
